Organism: Mus musculus
Source: miEAA, GO Annotations indirect mature

microRNAs (8):
- mmu-miR-3473d
- mmu-miR-674-5p
- mmu-miR-712-5p
- mmu-miR-340-5p
- mmu-miR-301b-3p
- mmu-miR-343
- mmu-miR-384-3p
- mmu-miR-3072-3p

microRNA set: response to injury involved in regulation of muscle adaptation (GO:0014876)
